Organism: Caenorhabditis elegans
Source: WormEnrichr library Phenotypes WormBase 2018
Set type: genes associated with a phenotype

Genes (49):
acs-1, bli-5, bus-24, cdc-48.2, col-88, ctsa-1.2, cua-1, edg-1, ept-1, F52C6.3, F59C12.3, fbn-1, gei-4, gfi-2, glf-1, gsk-3, hgrs-1, his-30, his-31, his-33, his-47, his-57, his-61, his-65, irld-55,
mdt-6, nhr-67, pals-17, pas-6, pas-7, pbs-3, pbs-7, rpn-3, rpn-7, rpn-8, snrp-200, spe-5, srbc-21, str-176, tdp-1, unc-32, vha-13, vha-15, vha-3, vha-4, vha-8, vps-4, Y57E12AL.6, Y61A9LA.1

Gene list: organism hypertonic lethality increased WBPhenotype:0001751
